Organism: Homo sapiens
Source: Probes & Drugs

Targets (12):
- ALDH1A1 (aldehyde dehydrogenase 1 family member A1): biochemical pActivity 6.3
- FFP: biochemical pActivity 5.6
- HPGD (15-hydroxyprostaglandin dehydrogenase): biochemical pActivity 5.7
- HSF1 (heat shock transcription factor 1): cellular pActivity 5.38
- HTT (huntingtin): biochemical pActivity 4.45
- LMNA (lamin A/C): biochemical pActivity 4.85
- MAPT (microtubule associated protein tau): biochemical pActivity 4.4
- NPSR1 (neuropeptide S receptor 1): biochemical pActivity 5.0
- PHKA2 (phosphorylase kinase regulatory subunit alpha 2): biochemical pActivity 4.55
- PKM (pyruvate kinase M1/2): biochemical pActivity 5.5
- RORC (RAR related orphan receptor C): biochemical pActivity 5.35
- TGR: biochemical pActivity 6.35

Compound: WAY-271032
